Disease: Abnormal nasal morphology
Species: Homo sapiens
Database: DisGeNET, all sources
UMLS: C4025252
Class: Anatomical Abnormality

Score 0.1 to 0.3 (34):
- JAG1 (jagged canonical Notch ligand 1)
- AHSG (alpha 2-HS glycoprotein)
- CCND2 (cyclin D2)
- COL1A1 (collagen type I alpha 1 chain)
- COL5A1 (collagen type V alpha 1 chain)
- COL5A2 (collagen type V alpha 2 chain)
- NKX2-5 (NK2 homeobox 5)
- ERCC1 (ERCC excision repair 1, endonuclease non-catalytic subunit)
- ERCC2 (ERCC excision repair 2, TFIIH core complex helicase subunit)
- ERCC5 (ERCC excision repair 5, endonuclease)
- ERCC6 (ERCC excision repair 6, chromatin remodeling factor)
- GATA4 (GATA binding protein 4)
- GATA6 (GATA binding protein 6)
- GDF1 (growth differentiation factor 1)
- GJA5 (gap junction protein alpha 5)
- IRF6 (interferon regulatory factor 6)
- ITGB6 (integrin subunit beta 6)
- MSX1 (msh homeobox 1)
- PIK3R2 (phosphoinositide-3-kinase regulatory subunit 2)
- MASP1 (MBL associated serine protease 1)
- NECTIN1 (nectin cell adhesion molecule 1)
- TBX1 (T-box transcription factor 1)
- TP63 (tumor protein p63)
- AKT3 (AKT serine/threonine kinase 3)
- SF3B4 (splicing factor 3b subunit 4)
- CITED2 (Cbp/p300 interacting transactivator with ED-rich tail 2)
- COLEC10 (collectin subfamily member 10)
- ZFPM2 (zinc finger protein, FOG family member 2)
- BNC2 (basonuclin zinc finger protein 2)
- MCOLN1 (mucolipin TRP cation channel 1)
- COLEC11 (collectin subfamily member 11)
- TWIST2 (twist family bHLH transcription factor 2)
- NKX2-6 (NK2 homeobox 6)
- GATA5 (GATA binding protein 5)
